Organism: Caenorhabditis elegans
Source: WormEnrichr library PPI Hubs BioGRID 2018
Set type: interaction partners of the named gene

Genes (17):
- rpl-6 (Large ribosomal subunit protein eL6)
- F14E5.2 (Golgi apparatus protein 1 homolog)
- hsp-90 (Heat shock protein 90)
- skr-2 (Skp1-related protein)
- C18A3.3 (putative rRNA-processing protein EBP2 homolog)
- pal-1 (Homeobox protein pal-1)
- idpp-5 (Activated in Blocked Unfolded protein response)
- C15C6.2 (DUF7778 domain-containing protein)
- kin-10 (Casein kinase II subunit beta)
- par-5 (14-3-3 domain-containing protein;14-3-3-like protein 1)
- hsp-6 (Heat shock protein hsp-6)
- ftt-2 (14-3-3 domain-containing protein;14-3-3-like protein 2)
- hrg-7 (Aspartic protease 10)
- kin-3 (Casein kinase II subunit alpha)
- rps-16 (Small ribosomal subunit protein uS9)
- col-129 (Collagen triple helix repeat protein;Nematode cuticle collagen N-terminal domain-containing protein)
- umps-1 (Orotidine 5'-phosphate decarboxylase)

Set: let-756
